Organism: Caenorhabditis elegans
Source: WormEnrichr library Coexpression Predicted GO Molecular Function 2018
Set type: genes predicted for the term from their co-expression with genes already linked to it

Genes (133):
aak-1, acl-12, aco-2, ads-1, alh-8, alx-1, aqp-7, argn-1, asp-4, asp-5, asp-6, azin-1, B0303.11, bar-1, best-15, best-20, bre-3, C18B2.4, catp-1, cdk-12, cest-26, clp-4, clp-7, cnt-1, cpl-1,
cpna-1, cri-2, ctsa-1.1, cul-6, cyld-1, cyp-33C7, cyp-34A5, cyp-34A9, cyp-35B1, D2030.2, dach-1, dyn-1, eat-17, eat-6, elo-3, eol-1, F19C7.2, F25B5.3, F35C8.5, fat-2, fat-3, fat-5, fat-6, fshr-1, ftn-1,
gba-1, gem-1, glna-1, hex-1, hsp-1, hzl-1, inx-8, inx-9, ipgm-1, ipla-2, K02F3.2, kgb-2, klp-4, lgmn-1, lip-1, max-2, mbl-1, mdh-1, men-1, mop-25.1, msi-1, nex-1, nex-2, nex-3, nhx-4,
nhx-8, nipi-3, nstp-4, obr-1, osm-11, par-1, pept-2, pept-3, pfn-2, pgp-11, pitr-1, pod-1, prel-3, R03H10.6, R08F11.1, R11F4.1, rab-5, rack-1, rle-1, rme-1, rpl-13, rpl-18, rpl-5, rps-5, scrm-1,
siah-1, skn-1, sma-10, sod-4, spl-3, sulp-4, swt-1, swt-6, tag-77, tat-1, tax-6, tbb-6, tbc-14, tbh-1, tpi-1, tps-1, tps-2, tub-2, ubc-15, ubc-8, ugt-41, unc-116, valv-1, vglu-2, vhp-1,
Y18D10A.23, Y32F6A.5, Y47G6A.5, Y54E2A.4, Y92H12A.2, yap-1, zipt-2.1, ZK1290.5

Gene set: 1-phosphatidylinositol binding (GO:0005545)
